Set: Neuropathy with hearing impairment ORPHA:139512
Species: Homo sapiens
Database: Enrichr library Orphanet Augmented 2021
Set type: genes associated with a disease
Resource: http://www.orphadata.org/

Genes (101):
- ADGRF4 (adhesion G protein-coupled receptor F4)
- ALDH3A1 (aldehyde dehydrogenase 3 family member A1)
- ANXA8 (annexin A8)
- AP1M2 (adaptor related protein complex 1 subunit mu 2)
- ARHGEF16 (Rho guanine nucleotide exchange factor 16)
- ATP2C2 (ATPase secretory pathway Ca2+ transporting 2)
- B3GNT3 (UDP-GlcNAc:betaGal beta-1,3-N-acetylglucosaminyltransferase 3)
- BTC (betacellulin)
- C19orf33 (chromosome 19 open reading frame 33)
- C1orf116 (chromosome 1 open reading frame 116)
- C6orf132 (chromosome 6 open reading frame 132)
- CBLC (Cbl proto-oncogene C)
- CDH3 (cadherin 3)
- CLDN4 (claudin 4)
- COL17A1 (collagen type XVII alpha 1 chain)
- DMKN (dermokine)
- EHF (ETS homologous factor)
- EPN3 (epsin 3)
- EPS8L2 (EPS8 signaling adaptor L2)
- ESRP1 (epithelial splicing regulatory protein 1)
- ESRP2 (epithelial splicing regulatory protein 2)
- EVPL (envoplakin)
- FERMT1 (FERM domain containing kindlin 1)
- FGFBP1 (fibroblast growth factor binding protein 1)
- FOXQ1 (forkhead box Q1)
- FXYD3 (FXYD domain containing ion transport regulator 3)
- GJB3 (gap junction protein beta 3)
- GJB4 (gap junction protein beta 4)
- GJB5 (gap junction protein beta 5)
- GPR39 (G protein-coupled receptor 39)
- GPR87 (G protein-coupled receptor 87)
- GPRC5A (G protein-coupled receptor class C group 5 member A)
- GRB7 (growth factor receptor bound protein 7)
- GRHL3 (grainyhead like transcription factor 3)
- IGFL1 (IGF like family member 1)
- IL22RA1 (interleukin 22 receptor subunit alpha 1)
- IRF6 (interferon regulatory factor 6)
- ITGA3 (integrin subunit alpha 3)
- ITGB4 (integrin subunit beta 4)
- ITGB6 (integrin subunit beta 6)
- KLF5 (KLF transcription factor 5)
- KLK5 (kallikrein related peptidase 5)
- KLK6 (kallikrein related peptidase 6)
- KLK8 (kallikrein related peptidase 8)
- KRT13 (keratin 13)
- KRT14 (keratin 14)
- KRT15 (keratin 15)
- KRT16 (keratin 16)
- KRT17 (keratin 17)
- KRT19 (keratin 19)
- KRT5 (keratin 5)
- KRT6A (keratin 6A)
- KRT6B (keratin 6B)
- KRT7 (keratin 7)
- KRT8 (keratin 8)
- KRT80 (keratin 80)
- LAD1 (ladinin 1)
- LAMA3 (laminin subunit alpha 3)
- LAMB3 (laminin subunit beta 3)
- LAMC2 (laminin subunit gamma 2)
- LGALS7B (galectin 7B)
- LY6D (lymphocyte antigen 6 family member D)
- MAL2 (mal, T cell differentiation protein 2)
- MISP (mitotic spindle positioning)
- MSLN (mesothelin)
- MST1R (macrophage stimulating 1 receptor)
- OVOL1 (ovo like transcriptional repressor 1)
- OVOL2 (ovo like zinc finger 2)
- PADI1 (peptidyl arginine deiminase 1)
- PERP (p53 apoptosis effector related to PMP22)
- PKP1 (plakophilin 1)
- PKP3 (plakophilin 3)
- PLEK2 (pleckstrin 2)
- PPL (periplakin)
- PRSS22 (serine protease 22)
- PRSS8 (serine protease 8)
- RAB25 (RAB25, member RAS oncogene family)
- RAET1L (retinoic acid early transcript 1L)
- RHOD (ras homolog family member D)
- RHOV (ras homolog family member V)
- RIPK4 (receptor interacting serine/threonine kinase 4)
- S100A14 (S100 calcium binding protein A14)
- S100A16 (S100 calcium binding protein A16)
- S100A2 (S100 calcium binding protein A2)
- SACK1B (scaffolding CK1 anchoring protein B)
- SACK1H (scaffolding CK1 anchoring protein H)
- SCEL (sciellin)
- SCNN1A (sodium channel epithelial 1 subunit alpha)
- SDC1 (syndecan 1)
- SDR16C5 (short chain dehydrogenase/reductase family 16C member 5)
- SERPINB3 (serpin family B member 3)
- SERPINB5 (serpin family B member 5)
- SFN (stratifin)
- SH3RF2 (SH3 domain containing ring finger 2)
- SPRR1B (small proline rich protein 1B)
- SYT8 (synaptotagmin 8)
- TACSTD2 (tumor associated calcium signal transducer 2)
- TMEM61 (transmembrane protein 61)
- TNS4 (tensin 4)
- TRIM29 (tripartite motif containing 29)
- TSPAN1 (tetraspanin 1)
